Pathway: 4-amino-2-methyl-5-phosphomethylpyrimidine biosynthesis
Species: Saccharomyces cerevisiae
Database: YeastCyc, ConsensusPathDB

Genes (12):
- YLR456W (pyridoxal 5'-phosphate synthase)
- BUD16 (putative pyridoxal kinase BUD16)
- ADE4 (amidophosphoribosyltransferase)
- THI21 (bifunctional hydroxymethylpyrimidine kinase/phosphomethylpyrimidine kinase)
- YPR127W (pyridoxine 4-dehydrogenase)
- THI12 (4-amino-5-hydroxymethyl-2-methylpyrimidine phosphate synthase)
- THI5 (4-amino-5-hydroxymethyl-2-methylpyrimidine phosphate synthase)
- THI13 (4-amino-5-hydroxymethyl-2-methylpyrimidine phosphate synthase)
- THI11 (4-amino-5-hydroxymethyl-2-methylpyrimidine phosphate synthase)
- YPR172W (pyridoxal 5'-phosphate synthase)
- PDX3 (pyridoxamine-phosphate oxidase PDX3)
- THI20 (trifunctional hydroxymethylpyrimidine kinase/phosphomethylpyrimidine kinase/thiaminase)
